ZNF669 (zinc finger protein 669)
Homo sapiens, ChEA3 tissue library, muscle

Content: genes co-expressed with the factor in samples of this tissue

Co-expressed genes (300):
CYP20A1, TVP23C, MITD1, SRFBP1, ZNF567, CEP57L1, INIP, DRC9, CRYZL1, LSM8, RP5-859M6.1, ZNF766, METTL6, ZNF277, CRCP, LYRM4, PPIL4, PTPN2, KIN, CWF19L2, TMEM68, RFC1, SDCCAG8, RP11-705C15.2, ZNF226,
UBE2W, NSRP1, RSRC1, GTF2H2, UTP23, NUP42, PIBF1, C9orf85, TRNT1, NEK1, TBCCD1, ZNG1E, ZNF461, PHAX, MAP3K13, SNRPD1, NPAT, RPP30, RP11-449H3.3, PTRH2, BRIX1, ANAPC10, CCL28, ZNG1A, KIAA1586,
ZFP82, SPACA9, BET1, FAM204A, RPGRIP1L, ZNF487, ZFP30, ZNF544, ZNF14, THAP5, METTL2A, SCLT1, ZNF583, TSLIG1, THUMPD2, PPIL3, RPS27L, CNOT2, ZNF350, DUSP11, CDC40, AC092798.2, MPLKIP, EFCAB11, PSTK,
TRMT11, RP11-345J4.5, IFT22, ARID4B, PRR3, TRNAU1AP, SMIM7, CDKL3, UTP6, CH17-472G23.2, DCLRE1C, KRABD5, GPATCH11, SRBD1, SRP19, SLC38A6, ZNG1C, RPL21P122, GEMIN2, GNL2, RPL3P6, SUMO4, GDAP2, CFAP68, RPL21P18,
LRTOMT, BBIP1, RPL12P15, ELP4, PDCD10, RP11-8L18.2, CTC-209L16.1, ZCCHC7, POFUT3, ALG14, TGS1, ZNF570, SMC5, ZNF35, AC009414.1, RPL26P19, RPL23AP38, EFCAB10, ANKRD36B, OSTCP1, DNAL1, RP11-267J23.1, CTD-2026D20.3, UBE3D, ERCC8,
RPL3P1, IFT25, DDX52, EXOSC1, ZNF230, FTLP2, RPL18AP3, RPL12P12, LIMS3, RPL3P4, EIF4E, RP13-198D9.4, CTB-1048E9.7, RPL3P7, RP11-214O14.1, RRN3P1, ECD, CENPC, RP11-570G20.1, RP11-471B18.1, CTD-3236F5.1, RP11-389O22.4, LRRC69, RP11-151F5.2, RP3-476K8.4,
ORC5, RP1-102E24.1, RPL21P4, SREK1IP1, ZNF677, NOC3L, MAGOHB, FAM133DP, RP1-249H1.3, RP11-452N17.1, RP1-182O16.1, RPS18P6, AC090602.2, RPL7P41, ZNF136, RPL21P10, NDUFC2-KCTD14, RPL31P49, RP11-692N5.2, DDX10, SLC13A5, USP8, RP4-612B18.1, EVI5, CTD-3035D6.1,
RPL12P1, RP11-346C16.4, SC22CB-1E7.1, AC140076.1, RPL21P5, SCFD1, RP11-234A1.1, MRPS36P1, RPL6P27, RP11-133K1.1, CTD-2287O16.1, RP11-466F5.3, NVL, RPL34P34, RP11-458F8.3, AC006445.7, RP11-112J1.1, NACA3P, FGFR1OP2, CTC-232P5.4, RPLP1P11, RPS3AP49, RP11-405L18.4, RPS6KA6, LY96,
AC093142.2, CFAP36, RPL21P11, ZBTB35, RPL5P8, FTLP3, RPL34, WRN, RBBP5, RPL21P131, RPL3P8, EEF1E1, RP11-203F10.6, RPS18P12, TRAPPC2, LLPH, NPM1P40, CSTA, DCAF13, RP11-383G10.3, RP11-120J4.1, AC005480.1, CLEC2B, ZNF227, EAPP,
RPL15P3, TOR1AIP2, RPL19P21, TMA16, CEP295, RP11-77G22.2, RP11-244J10.1, AC025750.5, RP11-466F5.9, RP11-624L12.1, RP11-289K10.1, CTB-63M22.1, GOSR1, RP3-393E18.1, CFAP300, RPL34P27, RPS12P26, RP3-406A7.3, RP11-247I13.3, RP11-134E15.2, RP11-30K9.1, CCNH, PMS1, RPL7P24, RP11-496H15.2,
ARHGAP19-SLIT1, RP11-118F2.2, RPL21P7, RP11-9D8.1, RP11-34P1.2, EEF1A1P41, CWC22, AC006386.1, AC012005.1, RPL12P17, PSMC1P5, RPL3P3, RPS19P3, CENPL, CTB-88F18.3, RPL34P18, RP11-139K1.2, AC005262.4, RPS4XP22, CTD-2245F17.3, RP4-706A16.3, RP11-169K16.8, RP11-112N23.1, FRG1CP, RPS15AP11,
MRPL42, RPL21P111, RP1-40G4P.1, ZNF121, RP11-25I15.1, RP11-7F17.1, FRG1, RPS18P13, RPL26P37, RPL34P31, CNIH4, RPL17P50, RP11-336N8.3, RPLP0P2, RPS27P23, CTD-2061E19.1, ERCC4, AFG2A, RAD51C, AC004453.8, RPS26P31, ZNF790, RPL7P16, RPL21P33, ZNF626
